HP_RETINAL_ATROPHY
Homo sapiens, MSigDB 2026.2.Hs, Human Phenotype Ontology

Retinal atrophy. A nonspecific term denoting wasting, especially as a result of degeneration, of the retinal pigment epithelium (RPE) and neurosensory retinal cells. [https://orcid.org/0000-0003-0986-4123]

Exact source: HP:0001105

Members (191):
ERCC6, ROM1, ARL6, SH3BP2, PRPF8, UBAP1L, CDHR1, AHI1, NMNAT1, TTC8, KCNV2, TUB, IDH3G, FDXR, TULP1, UNC119, PRPF31, MAPKAPK3, CDH3, DHDDS, NR2E3, CNGA3, RHO, CYP4V2, OTX2,
TIMP3, NHEJ1, RAX2, BBS5, LRAT, ALDH3A2, MIR204, CNGA1, KLHL7, CABP4, OPN1MW, CFHR1, TMEM216, RNU6-8, CERKL, ZNF408, CTSD, TTLL5, IFT172, MFRP, SLC7A14, RDH8, PRPF3, CACNA1F, SPATA7,
IDH3B, PRPF6, DHX38, IFT88, PRCD, HGSNAT, BBS1, POMGNT1, REEP6, PDE6A, PNPLA6, SAMD7, CEP78, GUCA1A, ERCC8, POMT1, TNFRSF11B, IDH3A, BBS2, RDH12, RNU6-2, IMPG1, ABCA4, RLBP1, PDE6G,
STUB1, CLN3, ARL3, OFD1, RS1, SNRNP200, HKDC1, LARGE1, FSCN2, PRPH2, SCAPER, CLRN1, PCYT1A, ZNF513, LAMA1, SEMA4A, RNU6-1, LZTFL1, MAK, RBP4, PDE6H, SIX6, CACNA2D4, SAG, RPGRIP1,
IFT43, NRL, RP9, CFHR3, PDE6B, RDH11, MERTK, CRB1, KIAA1549, VCAN, CFAP20, PDE6C, TOPORS, EFEMP1, KCNJ13, GUCA1B, HK1, YARS1, OPN1LW, FKTN, ATF6, SLC24A1, RAB28, RIMS1, HMCN1,
CNGB1, KIZ, GBA1, PROM1, RP1L1, RNU6-9, SLC6A6, AHR, TLCD3B, AIPL1, AGBL5, MFSD8, TRNT1, ADAM9, CFH, INPP5E, CC2D2A, HLA-A, FKRP, NEK2, PRPF4, ARHGEF18, CA4, CRX, CFAP418,
EYS, WDR19, RPE65, RDH5, FSD1L, EPG5, GUCY2D, RBP3, BEST1, IMPG2, ASXL1, APOE, CFAP410, RP2, POMT2, IMPDH1, PLK4, POC1B, RNU4-2, ARL2BP, CNNM4, PITPNM3, CFI, USH2A, CNGB3,
DRAM2, ARSG, ELOVL4, CA2, C1QTNF5, IFT140, RPGR, RGR, FAM161A, GNAT2, COQ8B, SAXO6, RP1, ALMS1, PCARE, LCA5
